Organism: Homo sapiens
Source: miEAA, NPInter mature

microRNAs (22):
- hsa-miR-634
- hsa-miR-3153
- hsa-miR-2278
- hsa-miR-497-3p
- hsa-miR-891a-5p
- hsa-miR-106a-3p
- hsa-miR-15b-3p
- hsa-miR-29b-1-5p
- hsa-miR-362-3p
- hsa-miR-15a-3p
- hsa-miR-218-1-3p
- hsa-miR-424-3p
- hsa-miR-2355-5p
- hsa-miR-329-3p
- hsa-miR-1276
- hsa-miR-29b-2-5p
- hsa-miR-361-3p
- hsa-miR-338-3p
- hsa-miR-29c-3p
- hsa-miR-432-3p
- hsa-miR-323b-3p
- hsa-miR-29a-3p

microRNA set: DUSP2
